# Psychological symptom

Organism: Homo sapiens
Source: DisGeNET, all sources
Class: Sign or Symptom

Score below 0.1, mostly text-mined (33):
KRT7, TAL1, SCLY, FMR1, APOE, SLC6A4, BDNF, CD5L, CD69, CRP, DNMT1, NR3C1, HTR2C, IL6, LBP, NHS, OXTR, PAFAH1B1, PTGS1, TSPAN31, SCN1A, SGCA, SLC6A3, YWHAE, WASF2,
SF3B1, NANS, TET2, PACC1, ACE2, ASXL1, COPD, STIN2-VNTR

UMLS: C0233397
